Organism: Danio rerio
Source: Alliance of Genome Resources disease annotations
Evidence codes: IEA electronic annotation

Associated genes (2):
- cryaba (crystallin, alpha B, a): implicated via orthology, IEA based on CRYAB (Hsa)
- cryabb (crystallin, alpha B, b): implicated via orthology, IEA based on CRYAB (Hsa)

Disease: infantile-onset myofibrillar myopathy-2B
A myofibrillar myopathy that has material basis in homozygous mutation in the CRYAB gene on chromosome 11q23.
Identifier: DOID:0080309
Synonyms: alpha-b crystalin-related fatal infantile hypertonic myofibrillar myopathy; fatal infantile hypertonic myofibrillar myopathy; MFM2B; MFM, fatal infantile hypertonic, alpha-b crystallin-related
Parent terms: is a autosomal recessive disease; is a myofibrillar myopathy
